MP_SMALL_EMBRYONIC_TELENCEPHALON
Mus musculus, MSigDB 2026.2.Mm, Mammalian Phenotype Ontology

reduced size of the paired diverticula of the embryonic telencephalon, from which the forebrain develops

Exact source: MP:0000936

Members (15):
Foxg1, Numb, Hhex, Hhat, Apaf1, Rest, Hesx1, Lrp2, Pax3, Fgf8, Pgap1, Hsd17b7, Psen1, Mecom, Tctn1
